ARSA
Homo sapiens, Enrichr library BioPlex 2017

Set type: proteins that physically interact with the named protein or belong to its complex
Resource: http://bioplex.hms.harvard.edu/

Genes (13):
DNASE2B, DPEP2, GALNS, INSL5, KLK5, MESD, PLAUR, PTPRK, SCGB1D1, SUMF1, SUSD4, TMEM25, ZBTB43
